GO term: ribonucleoside diphosphate biosynthetic process
Species: Mus musculus
Database: Gene Ontology annotations
Description: The chemical reactions and pathways resulting in the formation of a ribonucleoside diphosphate, a compound consisting of a nucleobase linked to a ribose sugar esterified with diphosphate on the sugar.
Identifier: GO:0009188
Synonyms: ribonucleoside diphosphate anabolism; ribonucleoside diphosphate biosynthesis; ribonucleoside diphosphate formation; ribonucleoside diphosphate synthesis
Parent terms: is a nucleoside diphosphate biosynthetic process; is a ribonucleoside diphosphate metabolic process
Child terms with annotated genes: purine ribonucleoside diphosphate biosynthetic process (5); pyrimidine ribonucleoside diphosphate biosynthetic process (5)
Aspect: biological process
Evidence codes: ISS sequence or structural similarity

Genes annotated directly (1):
- Ak4 (adenylate kinase 4): involved in, ISS

Further genes annotated to more specific terms (9):
Ak3, Ak2, Dhodh, Umps, Ak9, Cad, Ak1, Cmpk1, Guk1
